TRIM58
Homo sapiens, miEAA, NPInter mature

microRNAs (4):
hsa-miR-124-3p, hsa-miR-4330, hsa-miR-520a-3p, hsa-miR-548c-3p
